Myosin-7 (MYH7)
Therapeutic Target Database, clinical trial target

Gene: MYH7
Synonyms: Myosin heavy chain, cardiac muscle beta isoform; Myosin heavy chain slow isoform; Myosin heavy chain 7; MyHCslow; MyHCbeta; MYH7
Class: TRAFAC class myosin-kinesin ATPase
Function: Muscle contraction.

Drugs by highest clinical status
Phase 1/2: UshStat (modulator)
